# PD082604

Organism: Homo sapiens
Source: Probes & Drugs

Targets (4):
- AURKB (aurora kinase B): biochemical pActivity 6.64
- GSK3B (glycogen synthase kinase 3 beta): biochemical pActivity 7.17
- SRC (SRC proto-oncogene, non-receptor tyrosine kinase): biochemical pActivity 6.17
- AURKA (aurora kinase A): biochemical pActivity 8.7
